Hereditary Hemorrhagic Telangiectasia, Type 2
Mus musculus, Rat Genome Database disease ontology annotations

Identifier: DOID:9005819
Synonyms: ACVRL1-RELATED DISORDER; HHT2 PULMONARY ARTERIAL HYPERTENSION, HEREDITARY HEMORRHAGIC TELANGIECTASIA-RELATED,; Osler-Rendu-Weber Syndrome 2; TELANGIECTASIA, HEREDITARY HEMORRHAGIC, TYPE II
Parent terms: is a hereditary hemorrhagic telangiectasia
Evidence codes: IMP mutant phenotype; ISO sequence orthology

Genes annotated directly (2):
- Eng (endoglin): ISO from ClinVar PMID:25741868
- Acvrl1 (activin A receptor, type II-like 1): IMP PMID:12588795; ISO from CTD; ISO from OMIM; 4 more
